Organism: Homo sapiens
Source: ChEA3 tissue library, heart
Content: genes co-expressed with the factor in samples of this tissue

Co-expressed genes (300):
U2SURP, PPWD1, PRPF39, BCLAF1, THOC1, CEP95, FUBP1, RBM26, CNOT6, FAM76B, DDX46, KMT5B, MSANTD2, DMTF1, SF3B1, CEP43, GPBP1, TAF2, CEP290, PAN3, TUT4, CCNT2, MAPK8, PAPOLG, MED17,
TFAM, TUBGCP5, TPP2, LEMD3, LUC7L3, YTHDC1, BTBD7, DCLRE1C, PPP4R3A, PTBP2, GABPB1, ZNF700, PDS5B, SMC6, NAA16, ICE2, RSL1D1, ZNF226, EMSY, THUMPD1, OTUD4, GPATCH2, THUMPD2, ARID4B, CEP44,
FMR1, TBC1D5, MYNN, GLMN, ZNF197, GTF3C3, NOL8, WDFY2, HNRNPR, PRP4K, OTUD3, SENP2, PNISR, YTHDC2, SOS1, NUP160, ZFP14, DROSHA, CPSF6, ZNF207, UBXN7, BCL2L11, GON4L, ANGEL2, WDR75,
DCAF1, MYEF2, USP45, PRMT9, ZNF45, UBE2K, RNF111, CNTRL, CEP83, SMC5, NCBP1, USP48, ATL2, SUPT20H, CD2AP, ZNF146, IREB2, MAGI3, ZKSCAN5, CRNKL1, GXYLT1, ZNF138, RBM41, HNRNPH1, PRPF38A,
ZNF507, MYSM1, ZNF33B, ETV3, ZNF721, RSBN1, ZNF250, ABI2, SEC24B, ZC3H8, PPM1D, KRABD5, NR2C2, MBIP, S100PBP, CHD2, CSPP1, WDR19, PIK3C3, ODR4, RNGTT, MAP2K4, PHF20, TIA1, VPS54,
TNRC6A, GSTCD, WAC, LTN1, MFSD8, ATRX, MRPL42, TCERG1, ANAPC1, SMARCAD1, TCF12, NEMP2, KCTD3, CNOT4, ZNF224, C11orf58, KIN, SETDB1, ZNF235, PLAG1, TTC12, UBN2, LATS1, NIPBL, PPP4R1L,
RALGPS2, HACE1, TRNT1, FNBP1L, NEMF, NFYA, SECISBP2, RSF1, PPIG, NKTR, MBTD1, DZIP3, THRAP3, RUFY2, DDX52, TYW1, ZNF570, MAP4K3, ZBTB10, POLR1B, MIOS, SPICE1, CTR9, ZNF776, DDX18,
ARL13B, RBM33, SESTD1, PDCD7, PAXIP1, ANKRD17, PRR3, DOP1A, RSPRY1, UPF2, PMS1, JMJD1C, RABEP1, SLC10A7, HNRNPDL, MED23, MTPAP, THAP12, DAAM1, SNIP1, CEP162, IPO8, TPR, GIGYF2, STRN3,
SIN3A, ZNF431, ZKSCAN8, IWS1, UBR5, WDR48, DENND11, ANP32E, USP25, MTMR12, ZDHHC17, MARCHF6, RBBP5, HELQ, CHD6, RMP64, LMBR1, LUC7L, TNKS, RANBP2, PLS1, PRPF38B, USP7, ARID4A, SACM1L,
GPRASP3, RNF168, ATF7IP, DCAF10, VEZT, SRFBP1, SNAPC3, RAPGEF6, TENT4A, BOD1L1, MERTK, ITCH, MTF2, ZNF451, MPHOSPH9, PIBF1, WAPL, R3HDM1, RFX3, IPO9, RIMKLB, SCAF11, RELCH, HECTD2, PARN,
TENT2, ZNF791, ZNF606, ZBTB33, ZNF107, ZNF285, ELF2, ZNF426, TP53BP1, WDR35, DDX3X, MIER3, RIT1, CTNND1, AASDH, AP3B1, CDK13, RBAK, RPL32P3, RP11-382A20.3, MSL2, IFT74, ZRANB3, GEN1, ZFYVE16,
TTC17, CCDC191, SUV39H2, NHLRC3, POLR2B, SRSF5, TARBP1, GEMIN5, BRWD3, SUCO, SOCS4, ZSCAN30, TUBGCP4, RUFY3, GPALPP1, MOB1B, CDK8, MSH3, NUP58, TRAF6, HNRNPH3, RNPC3, ZFP62, CCNC, ZNF318

Transcription factor: ZNF326 (zinc finger protein 326)
